Transcription factor: BCL6 (BCL6 transcription repressor)
Species: Homo sapiens
Database: ChEA3 tissue library, other lower GI
Content: genes co-expressed with the factor in samples of this tissue

Co-expressed genes (300):
FOSL2, DAPK1, NFIL3, ERN1, TMEM43, FBXO32, OSMR, C1S, RP11-248B24.5, SLC6A6, LAMB1, MAP3K5, CD55, ST3GAL1, PAPLN, C2CD4A, LPCAT1, SLC15A4, CD44, CDC42SE1, GABRE, GLUL, ADAMTS15, HAL, CAPN2,
DENND3, KSR1, MET, GABARAPL1, LIF, ANXA2, LRATD2, KIR2DL4, IL1R1, ALDH1A3, IL2RB, AC092566.1, GNLY, KIR3DL1, NT5C2, LEPROT, GBP2, LTO1P1, LDHA, GARIN1A, ITGAX, ADCY3, TPD52L2, MAP3K8, ATP2A2,
MFHAS1, PRF1, IDO1, SGK1, NKG7, TMEM252, GZMB, CDYL2, UBE2H, LCP1, ANKRD33B, ADCY1, MEDAG, PYGL, MBTPS1, C1RL, AOX1, DYSF, MTNR1A, TNFAIP2, RHPN2, MBD2, HPSE, CTTN, C1R,
ACTL9, MSN, CHST11, SNED1, IGHV3-57, DEPTOR, LIM2, KIR3DL2, SLC1A1, MYOF, ZC3HAV1, ATP11A, ATP6V1A, PHC2, AMIGO2, HDAC7, DENND5A, AVIL, SLC37A3, SESTD1, RP1-288M22.1, SLC9D1, KLF9, TMEM165, EOGT,
SBNO2, CTSW, SLC7A2, STOM, MAPK6, OR2Z1, RP11-120K18.3, HIF1A, PTPRM, KIAA0513, TXNIP, ANTXR2, WTAP, ADRA2A, SLC18A2, ARNT, URB1, DKK1, A2M, HK1, TGFBR2, KIR2DS1, ARG2, TLR4, MARCKSL1P1,
PFKFB3, SLC34A2, DEGS1, SYTL5, BTBD3, C4A, PLEKHO2, CSGALNACT2, MTF1, ACSL1, RIPOR2, RP11-423F24.3, ETF1, EIF4E3, TRAPPC10, GADD45A, MTHFD1L, GOLGA6L5P, OXSR1, NFE2L2, WWTR1, CTSB, YWHAH, PDGFRA, FGR,
KIR2DP1, HAP1, GTPBP2, CTDSP2, DYNLT3, AOC2, GNAI1, AC011295.1, CCR1, SHC4, CRISP3, PPP2R5A, CNTNAP1, EZH1, ADAMTS1, AGO4, AGPAT5, ERRFI1, MAP3K12, IQGAP1, KB-1592A4.16, RIN2, ATL3, MTCL2, TNS2,
ATXN1L, CATSPERB, RAPH1, KLF6, PTGER2, RP11-302F12.1, NIBAN2, SEMA4B, ITGAM, SLC44A1, PNRC1, JPT2, CAPRIN1, STAT5B, IFI16, GAB2, TRAK2, SASH1, RTN3, NRBP2, SLC60A1, TJP1, B4GALNT3, FOXO1, PRDM8,
CTNNAL1, COL4A1, SMAD3, RNF145, MAOA, GPRC5B, TUB, IGFBP7, TGM2, GOLGA2P3Y, DNER, SDCBP, ERGIC1, MTHFD2, NLGN4X, RP1-229K20.5, STON1, ITGAD, NLRC5, MGST1, RGL1, ABCA1, GZMA, GRAMD1C, AC108938.5,
EVC, RHOQ, GALNT13, ALOX12, SIK2, TC2N, GABBR1, ELMO2, ZDHHC5, KIR2DS2, RHOU, PLXND1, SPP1, ID4, GRB10, DNAAF9, KIF5A, ANXA4, FBLN2, RNF149, THBD, IFNAR1, RAB35, RBL2, TLR9,
ASAP3, KCTD10, ZEB1, PGLYRP1, PID1, ATP8B2, SLA, PTPN12, ERO1A, CDV3, B3GNT2, B4GALT5, SLC7A6, EDNRB, SPARC, MAP1LC3B, SNX10, LRRC59, SLC38A2, TP53INP2, KLHL2, TRDJ3, IRF9, SOAT1, RPSAP64,
PERP, OSTF1, SLC2A3, P3H2, COL4A2, RP11-1094M14.8, CD59, DDI2, FAM149A, RBM3, IVNS1ABP, WLS, GABRP, NAMPT, CNOT8, PGS1, RCBTB1, SH2B2, LAMC1, JAK1, TBC1D3P5, CAPZA2, FAM20A, NOD2, KLHL21
